membrane (part 3 of 3)
Homo sapiens, Harmonizome dataset COMPARTMENTS Curated Protein Localization Evidence Scores

Double layer of lipid molecules that encloses all cells, and, in eukaryotes, many organelles; may be a single or double lipid bilayer; also includes associated proteins. (Gene Ontology, GO_0016020)

Set type: cellular component
Association: protein-cellular component associations by integrating evidence from manual literature curation
Measurement: association by literature curation

Genes, continued:
COX7C, AFDN, PCDHA2, PCDHA3, PCDHA1, PCDHA7, PCDHA4, PCDHA5, PCDHA8, OAS3, ACHE, PTPRG, PTPRB, PTPRH, MAP1LC3C, PCDHB12, PCDHB15, TFPI, SLC25A16, SLC25A14, COX6B1, RAB11A, RAB11B, CLDN3, CLDN4,
IRF7, PANX2, PTGDR2, NAGPA, RAB15, TNFRSF14, WASL, RHOBTB2, RHOBTB1, INO80B, CYP2F1, DSG1, BICD2, BICD1, BBS4, PPP4C, PIK3CD, PRRG1, CSDE1, NPHP4, ARF3, ARF1, CD47, CD46, NSDHL,
MFSD2A, NUBP1, SCN10A, FCGR2A, IGLV2-8, CERT1, CATSPER4, CATSPER1, CATSPER2, CATSPER3, CATSPERD, CATSPERG, GRB2, UQCC2, DSCAML1, TMEM231, TAB3, TAB2, TAB1, HCN3, LRIT1, ACP5, TMEM17, PRSS12, STYK1,
MTMR4, MTMR1, FARP1, CDK5, PRKCG, PRKCZ, SETDB1, KCNAB1, KCNAB3, KCNAB2, IL6, DTX2, BRSK1, TLR6, TLR7, TLR5, TLR8, TLR9, UBXN7, UBXN1, ADGRG1, BLTP1, BCL10, ERRFI1, COL23A1,
PIK3AP1, RNPEP, CEMIP2, TSPO, RXYLT1, IGKV1D-16, SLC9A4, SLC9A3, SLC9A8, SLC9A9, MSMO1, TMEM38A, TMEM38B, COG3, COG2, PAK1IP1, C1QTNF1, L2HGDH, OPCML, ADGRB1, ADGRB3, SLC12A9, IRAG1, CCDC124, TOPBP1,
NAIP, CDS1, CRIPAK, CACNG4, PTPRN2, ORC1, NR0B1, RRBP1, BAK1, PLB1, RECQL5, PPOX, PHLDB2, ST3GAL2, PPM1B, PPM1A, PPM1L, PLD4, CYP2S1, C3, C7, SH3D19, NFKBIA, SRP9, ZYX,
BLNK, NUCB2, SRPX, IL1R1, IL1RN, PCDH11X, IGF1R, DNAL4, MGLL, MSH6, PACSIN1, COPE, GPR132, IGKV5-2, PNPLA3, GPR85, SLC35A3, ASIC5, ASIC4, ASIC1, ASIC3, ASIC2, HCFC2, IL16, ANKRD13A,
SLC41A2, COASY, UNC80, GPHN, MVB12B, MVB12A, COL13A1, CYCS, METAP2, OSTC, MRAP2, TBC1D8, SNUPN, TRPA1, GPM6A, GPM6B, ABCA8, F8, HTR3D, HTR3E, HTR3B, HTR3C, VSIG2, CSK, ST6GALNAC6,
REP15, KCND1, KCND3, KCND2, TAMM41, MAGI1, UGT2B7, LY6E, LY6K, TSPAN2, TSPAN5, RASD2, THBS1, GOLM1, RAB32, RAB38, ACTL6A, RANGRF, PPP2R2B, CEP89, SHROOM2, SRPK1, RDH8, RDH5, CYP4F8,
CYP4F3, TMEM47, GCA, GCG, PROC, NUTF2, CATSPERB, SDCBP2, IGKV4-1, VDAC2, VDAC1, ATCAY, KLB, TMPRSS7, ANO8, ANO9, ANO4, ANO2, ANO3, F11R, GRID2, LPIN2, LPIN3, LPIN1, CEACAM7,
CNIH3, CNIH2, STX10, DNAAF1, ELOVL6, ELOVL7, ELOVL2, ELOVL3, OR51E1, UFL1, AHNAK2, SEMA4A, SEMA4C, PDS5A, ZNF224, KCNQ1, SPCS2, SPCS3, ACER1, BNC2, MGAT4A, MGAT4C, MGAT4B, SPRY2, ADGRG6,
TRPC7, CADM2, CADM3, CNNM2, GPR31, GPR34, GPR37, ZC3HAV1, STUB1, A4GNT, CAPN3, CAPN1, LAT, IGH, OPRM1, MCFD2, ST6GALNAC4, ST6GALNAC2, HPS1, YIPF4, SPTAN1, SUDS3, CLEC10A, SND1, USP4,
TNFRSF11A, LINGO1, MYO5B, OTOF, STAT3, STAT2, PLG, PDE4D, SUCLG2, FZR1, IGKV3-20, FAAH, VCAN, SLC7A11, GNGT1, TEX28P2, BCL2A1, SLC36A4, SLC36A3, CPEB1, SIDT1, SEZ6L, SPG21, DLGAP2, DLGAP3,
DLGAP1, DLGAP4, CHMP3, CHMP5, LY6G6C, GALNTL5, GALNTL6, LRRC24, GCNT7, GCNT2P1, SEC61A2, GOLGA8H, GOLGA8A, GOLGA8B, PTPMT1, GJC3, LMBR1L, TMEM160, TMEM164, TMEM168, SNAP91, RAB33A, SLC17A9, RAB33B, CHMP4C,
TMEM255B, TMEM255A, ST7, PPP3CA, TEX28, TEX29, SYT8, SYT9, MTCH1, SYT3, SYT5, SYT7, MTARC1, MTARC2, IL18RAP, C1orf185, RHEX, FKBP14, UBE2J1, FKBP10, GHITM, UNC50, NKAIN4, NKAIN3, NKAIN2,
NKAIN1, IGSF9B, UNC5B, UNC5C, UNC5D, CEND1, SDR42E1, LRRN1, RNF175, RNF170, PCNX1, C10orf105, ANKS1B, SHANK3, SHANK2, PCSK6, PCSK4, PCSK5, USE1, GRID2IP, PCDH20, TMC5, TM4SF18, TM4SF19, ASTN2,
NLGN3, CDC42EP3, ABI1, ADCY5, GLT8D2, MRGPRD, CLMN, CLMP, SPATA19, RIPK3, SRCIN1, RASA4, RASA1, RASA2, ACTN1, GDI2, C19orf18, TMEM258, SLITRK2, TMEM256, TMEM254, TMEM253, TMEM252, LYSET, SIPA1L1,
SLC35F5, SLC35F4, SLC35F1, SLC35F3, SLC35F2, LMAN1L, TSPAN19, MPC2, MPC1, TSPAN11, TSPAN17, TMUB1, TMUB2, SHISAL1, TYR, PDXP, ELAPOR2, KLHL12, KLHL14, KLHL17, PAQR9, MAP1LC3B2, ADIPOR2, NPTXR, MYADML2,
LDLRAD1, LDLRAD3, KCTD12, CRCP, KCTD16, SLC25A35, SLC25A34, SLC25A37, SLC25A36, SLC25A30, SLC25A33, SLC25A39, SLC25A38, POMT2, LY6G6D, FAM241A, NPLOC4, MYO19, SLC66A3, MOB4, LOXHD1, LRRC25, AGMO, SIPA1, SHISAL2B,
DCXR, MYH7B, SPAST, CDH22, CDH26, LRRC37A2, LRRC37A3, TMPPE, SEL1L3, LYPD4, LYPD5, LYPD2, LYPD1, RGS4, RGS7, RGS1, RGS3, RGS8, FAT3, FAT2, SLC35D4, TMEM242, MARCHF11, CTAGE8, PLCD4,
BCL2L14, SLC38A7, SLC38A6, SLC38A9, SLC38A8, CHIC2, CHIC1, NLGN4Y, TMEM185A, PGR, IZUMO1R, HIGD2A, HIGD2B, ARB2BP, WWP1, TMEM94, RPRML, TMEM37, TMEM31, TMEM33, OTOP3, OTOP2, SCD5, MUCL3, SVOPL,
TMEM169, USP14, UBAC2, SLC35E2B, CYP4X1, ODR4, RHBDD2, RHBDD3, B4GALNT4, B4GALNT3, KIFC3, TNKS2, HS6ST3, GDPD2, GDPD3, GDPD4, GDPD5, FCRL1, FCRL3, FCRL4, ROCK2, GFRAL, LRRC4, LRRC7, LRRC1,
LRRC3, PLD3, ST20, DOCK1, CLEC9A, SMIM11, SMIM15, SMIM14, SMIM19, RUSC1, LSMEM1, LSMEM2, ARL1, TAPBPL, NECTIN3, DCTN2, BROX, MXRA7, IGSF9, IGSF5, IGSF3, TCTA, CASD1, VSTM5, VSTM4,
VSTM1, CTXN1, CTXN2, CTXN3, PEX5L, BEAN1, LRP4, C8G, PLEKHF1, EBPL, LRRC19, LRRC15, SVOP, CCDC107, CFAP65, SPATA9, AQP12B, AQP12A, PEF1, CWH43, WASH4P, ILDR2, ILDR1, GLTP, CFAP47,
SPRED1, RELT, DIPK1C, DIPK1B, RHBDL3, MDGA2, FAM168B, TEX10, ENO2, CDRT15L2, KHDC1, C20orf141, FBXO45, SFRP2, SFRP5, TP53I11, RNF128, RNF122, RNF121, RMDN2, DENND1A, UBE2J2, SLC45A4, SLC45A1, MTUS1,
SLC22A23, SLC22A20P, SLC22A24, SCARF2, HRCT1, LIN7A, LIN7B, PPP1R14C, PCDH10, PCDH17, PCDH15, PCDH18, PCDH19, LIME1, TSBP1, DHH, VTI1A, SH3GLB1, TEKT3, EFHD2, ZDHHC22, ZDHHC23, ZDHHC24, MROH7, DSC2,
CR1L, CREB3L2, SERPINA9, FOXRED1, KCNT2, SYNPO, ATRNL1, MUC15, LRRN3, LRRN2, COX7B2, IFITM5, CCDC180, SHISA4, RAB29, SHISA8, OSCAR, ARHGAP42, TMEM130, TMEM131, TLCD5, TMEM134, TMEM135, TMEM138, TMEM139,
SLC35H1, MUCL1, HCLS1, APBB1IP, CLDND1, CLDND2, PCDHGA1, SERP2, TMBIM4, TTC9B, ENTPD7, ENTPD3, ENTPD8, ODF4, TMEFF1, FAM209B, SEL1L, FAM209A, STUM, IRGM, TRIM59, KRTCAP2, CYS1, HSD17B6, ALDH3B1,
DNAJC15, CD248, TMEM131L, CLEC4G, CLEC4F, CLEC4E, CLEC4D, CLEC4C, BECN1, TBC1D9B, CDH16, MBP, PLAAT1, BCL2L2, PRAF2, NEGR1, TMEM50A, TMED6, TMED5, TMED4, TMED9, CYP4F22, MFSD11, CD99L2, TP53I13,
SIGIRR, SCN11A, FAM20B, NIPAL1, NIPAL2, NIPAL3, NIPAL4, EWSR1, SERINC5, SERINC4, SERINC1, SERINC2, NPTN, ERO1B, HAVCR1, ARMH3, LAIR1, TMEM201, TMEM202, TMEM203, TMEM204, TMEM205, PACC1, TMEM207, TMEM208,
TMEM209, CALHM3, CALHM2, DVL2, IL20RA, IL20RB, FAM87A, WASH6P, TMEM65, TMEM64, TMEM62, TMEM61, TMEM60, TMEM69, TMEM68, ITM2A, UGT8, UGT2B10, UGT2B11, ENOX1, JAK2, JAK3, JAK1, TMEM267, C1orf159,
LHFPL4, LHFPL5, LHFPL1, LHFPL2, FAM74A4, FAM74A1, FAM74A3, JSRP1, PRKD2, PRKD3, VPS29, FAM163B, FAM163A, PTGES2, C3orf18, RMP64, UGT2B15, DNAJC16, DNAJC18, KIAA0319L, DUOX2, PCNX4, PCNX3, PCNX2, CDHR3,
CDHR4, CDHR5, RNFT1, LEPROT, SMIM23, SMIM20, SMIM21, SMIM24, NOX5, CTAGE1, CTAGE4, QSOX2, ASTN1, LAPTM4A, LAPTM4B, SPATA31E1, CLRN2, CLRN3, EVA1B, EVA1C, LAYN, VNN2, VNN3P, CLDN25, HHATL,
KLRG2, HHLA2, SPATA31A1, HEG1, GOLM2, NAALADL2, KNCN, POM121, BTNL9, BTNL8, BTNL3, BTNL2, ZDHHC11B, MAMDC4, TCTN2, TCTN3, FATE1, LHFPL3, CYP27C1, MPV17L2, FAM187A, AVL9, ULK3, ZFPL1, UBL3,
STK16, SV2A, SV2C, SV2B, ZNRF4, LETM2, CNPPD1, TMEM161A, TMEM161B, KIAA1549L, AMIGO1, AMIGO2, PHKB, STXBP5L, GP2, EXTL1, EXTL2, LRTM2, AP4B1, PIK3IP1, NXNL1, FAM8A1, RGS16, RGS12, RGS13,
RGS10, RGS11, RGS18, LINC02903, VANGL1, ANKAR, BTN2A2, RNF112, GRINA, RAB40C, RAB40B, RAB40A, PHLDA2, RHEBL1, SYPL2, TMEM179B, CLIC6, CLIC2, MSLNL, CH25H, PSD, ATAT1, ASAP1, HILPDA, TM2D2,
TM2D3, ARHGAP27, HHAT, TAMALIN, PRKACB, SPG7, FRRS1L, SMIM11P1, TMEM132E, TMEM132A, TMEM132B, BIN1, RND1, RND2, KIAA1549, FNDC9, KASH5, LRRC4B, PALM3, PALM2AKAP2, MANSC1, TMEM109, TMEM108, TMEM102, TMEM101,
TMEM105, SLC38A12, TMCC1, TMCC2, TMCC3, SPTBN1, CHMP2B, PIANP, PEDS1-UBE2V1, DPEP3, TMEM270, DUSP21, EIF5A2, UBE2D2, UBE2D3, APOO, CCDC51, TMEM74B, SLC25A53, SLC25A52, SLC25A51, FICD, TIGIT, RNF19B, RNF19A,
PCDHB18P, RNFT2, LETMD1, EVC2, CHN2, HS3ST4, DYTN, FAAH2, TTYH2, DMAC2L, MPZL2, MPZL3, LILRP1, DOC2A, LMTK3, HHIP, TMEM259, TM9SF4, TM9SF3, LINC00862, MFSD6L, PLA2G4E, PLA2G4D, DIABLO, UGT3A2,
TMEM150A, TMEM150C, TMEM150B, LYSMD3, LYSMD4, CEACAM19, TSPAN18, TSPAN10, GOLT1A, FAM174B, ZMYND19, NAV3, TMEM182, TMEM181, SLC68A1, TMEM187, TMEM186, ARFGEF3, RAB39B, SEC22B, PRND, MACO1, TMEM54, TMEM52, TMEM53,
TMEM51, SNN, LSR, PRSS55, CFAP95, TMEM154, NRN1L, MANBAL, PIP4K2A, PIP4K2B, C5orf15, RPRM, PRKG2, ANKRD13B, ANKRD13C, FAM234B, DNAJC25, DNAJC22, MYLIP, ABHD2, ABHD3, TMIGD2, WDFY4, PRAME, SH2D3C,
PIP4P2, PIP4P1, C9orf57, DISC1, CDC50B, LIMS2, SUN3, SUN5, NSG2, ABCA10, ABCA13, TECRL, AMER3, NRBP1, MGAT5B, PAQR8, PAQR3, PAQR5, PAQR4, PAQR7, PAQR6, FADS6, SLITRK4, SLITRK5, SLITRK3,
SLITRK1, PAPPA, PIK3C2B, PIK3C2G, ARMH4, SLC30A10, FITM1, GREB1L, POTED, ARMCX6, ARMCX4, ARMCX2, ARMCX1, FUT9, VTCN1, APCDD1L, PAFAH1B1, STARD10, NAE1, GXYLT2, CBFA2T3, USP32, CYP4Z1, LTAP1, MOXD1,
AP4E1, DPY19L2P2, RNF222, SEZ6L2, GLT6D1, TMX4, TMX3, TMX2, TLCD2, TLCD1, IGSF11, RNF32-DT, APOL1, VSIG10L, XYLT2, TMEM86A, COMTD1, NAT14, GALNT16, GALNT18, BRI3, PPL, AFG3L2, TAFA5, CACNA2D3,
PTCRA, TOMM40L, SLC71A2, SLC71A3P, REEP3, REEP5, REEP4, REEP6, ARL6IP6, MYCBPAP, DISP2, DUOXA1, DUOXA2, TRAM1L1, PRKAR1B, IGDCC4, SYTL5, SYTL3, TMEM45A, TMEM45B, LRRC3B, NDFIP1, PRIMA1, EVC, LRRC38,
MFN1, CCDC167, MINAR2, RNF148, PTPN1, TMEM156, LDAF1, UBR3, NCKAP1, INVS, MEGF8, TMPRSS12, TMPRSS15, LRIG3, LRIG2, LRIG1, SYS1, SLC66A2, YWHAH-AS1, FRMPD1, SPNS3, RAB28, RNF145, ZPLD1, PPP1R3A,
NSG1, BTN2A3P, INPP5D, MEST, HEPACAM, USH2A, CPTP, GRIP1, VPS36, KCTD8, SNHG28, SLC38A11, SLC38A10, TRAF3IP3, TNS2, KCNK12, TMEM213, TMEM215, SHISA3, NKPD1, COX14, CAMK2N1, SAYSD1, SPEM2, C17orf78,
PARD3B, CDCP1, TNMD, CDC14C, GPR173, CEACAM20, CEACAM21, UCHL1, PLAAT4, FAM171B, STOML3, DCAF17, TXK, SLC35E1, SLC35E2A, SLC35E3, SLC35E4, GET1, LINC02905, TMEM88, TMEM81, TMEM80, C2CD2L, PRCD, LPL,
CLECL1, CRELD1, NLRP6, CD109, CPLANE1, SLC49A4, SELENBP1, SLC25A23, SLC25A25, SLC25A28, SLC25A29, PSTPIP2, SNX14, SNX13, SNX12, SNX11, SNX19, TMEM87B, TMEM87A, LINC00477, MICU3, NRG2, NRG4, MS4A10, C14orf180,
CT83, HAX1, CLEC2L, CLEC2A, DCST2, DCST1, CCDC90B, ISLR2, C16orf54, TMEM52B, AXIN2, RDH16, SNORC, PSD2, ORMDL2, AMIGO3, PIEZO2, CALHM6, CALHM4, CALHM5, GPRC5B, FAT4, GALNT17, HIGD1A, HIGD1C,
HIGD1B, TRAF2, TRAF3, TRAF4, TRAF5, TMEM184A, TMEM184B, TMEM184C, NRSN1, UPK3BL1, TMEM222, TMEM223, TMEM220, TMEM221, EFR3A, ENTREP3, OSBPL11, LRTM1, MARVELD3, SMCO3, SMCO2, SMCO1, SMCO4, MAST1, MAST2,
PCDHGA12, TMEM167B, TMEM167A, PROM2, RNASEK, CAMK1G, ERAP2, NKD1, TXNDC15, TXNDC11, FOCAD, TECTA, TECTB, HACD3, HACD2, HACD4, ARSH, MYO9A, ATAD3B, ANKRD46, FNBP1L, CARD19, SH3GL1, SH3GL3, SLC10A3,
SLC10A7, SLC10A5, SLC10A4, BSPRY, CYP4A22, P4HB, POFUT4, POFUT3, PNLDC1, DCHS2, TMEM132C, MTHFD2L, ARHGEF28, P4HTM, TMEM39B, TMEM39A, NPDC1, SERTM1, ABCA6, ABCA5, RTP4, RTP5, RTP2, RTP3, RTP1,
RPH3A, CLVS2, RNF31, TSNARE1, GJB7, FNDC3B, SPACA4, CCDC136, SPACA1, SPACA3, SCAI, MINK1, DEMA1, SYNGR1, REM2, FAM169A, SDK1, SDK2, THSD1, RETREG3, RETREG1, RETREG2, BEGAIN, PTCHD4, NRXN2,
DPYSL2, TMC4, TMC7, TMC1, TMC2, TMC3, VCL, CPLX4, CLEC14A, OR10D3, DNAJA2, RNF130, RAPH1, RNF133, PGBD5, MYO16, TBC1D3, SLC39A12, SLC39A10, SLC39A11, MTX3, CAP1, CAP2, CHDH, NALF2,
NALF1, DBNL, GNPNAT1, CYSTM1, RRP12, CMTR2, SLC37A2, SLC37A3, MMP23B, B3GNT9, GINM1, YIF1B, TMCO5B, TMCO5A, ENTREP1, ENTREP2, FAXC, PTK6, MTNAP1, MANEAL, STOML1, TIMM8A, TIMM8B, TMEM200C, METTL25B,
SLC43A3, TREML2, UBE2B, CD8B2, GPRIN1, MUC21, GPR108, MFAP3L, BRICD5, LRRC66, HEPHL1, SIRAL2, LEMD1, TMEM121, TMEM129, TMEM128, SLC35B1, PCDHG@, BIRC2, TMEM35A, TRARG1, BRI3BP, TMEM14EP, DYNC2H1, TIMMDC1,
TCP11, TMEM143, TMEM140, JKAMP, SMURF2, DNAJC25-GNG10, SUSD6, NECAP1, TMEM89, MIR3187, TMEM82, MAGED1, ATP8B3, OCSTAMP, NOA1, ZGRF1, CRK, ROMO1, NOC4L, PKN2, KCNE4, RFTN2, SYNDIG1L, UMODL1, SMIM3,
SMIM7, UQCC5, SMIM8, MYRFL, KCNIP4, KCNIP3, KCNIP1, MOGAT2, MOGAT3, MOGAT1, METTL23, RAB2B, SPNS2, FRRS1, ERMARD, RAB20, RAB24, GLRA4, CD164L2, SHISA5, LHFPL7, SHISA7, TMEM217, TMEM216, SHISA2,
TMEM214, COX11, TMEM219, TMEM218, COX16, TUB, TOR1B, CANT1, TMEM78, TMEM71, TMEM72, TMEM74, MS4A18, MS4A14, MS4A15, AKAP19, NALCN, SLC67A2, ZBED8L, B3GALNT2, PCDH9, B3GLCT, B3GALT5, CTNNAL1, B3GALT2,
FAM194C, GUCY2C, SNPH, GSG1, HERPUD2, FCGRT, MYORG, LY6G6F, NRROS, PDE3A, SPATA31A7, SUSD4, SUSD3, SUSD1, SLC26A10P, FMN1, SLC5A12, SLC5A10, C11orf87, LMBR1, SLC9C1, ARHGEF11, ARHGEF12, SLC39A9, SLC39A5,
TMEM63C, TMEM63B, LYNX1, TRAM2, TGFB3, SLC23A3, PLEKHB2, GIMAP5, GIMAP1, GIMAP2, FBXO2, CORO1C, HECTD4, LRRC37A, GPR27, FCRL5, SIRT2, PRTG, MFAP3, DIRAS3, TNFSF18, SFXN4, SFXN5, SFXN2, SFXN3,
SFXN1, PLD5, SNX7, ORAI2, ORAI3, SLC30A9, SLC30A4, XKR9, DRAM1, DRAM2, EFNA2, KMT2E, DENND5B, DENND5A, GUF1, CHGA, MPPE1, CCZ1B, KSR2, SSMEM1, FKTN, FAM156A, PRX, EPHX1, EPHX4,
CSMD2, CSMD3, CSMD1, SLC16A9, TAOK3, SLC15A5, DSG4, LRRC37B, TMEM266, CBARP, FAM174C, UNC13A, IL17RE, IL17RD, MATK, NUP210L, LRRC52, LRRC53, LRRC55, OSBPL9, GPR137C, MICOS10, AADACL4, MARCHF4, MARCHF3,
MARCHF2, TMEM177, TMEM174, TMEM171, FREM2, VSTM2B, GLCE, AIF1L, CPT1C, CXorf66, SLC25A40, SLC25A41, SLC25A42, SLC25A43, SLC25A44, SLC25A45, SLC25A46, SLC25A47, SLC25A48, ADTRP, RNF167, TRIQK, RPP38-DT, BLK, SIRPB2,
PEAR1, VEPH1, MREG, RRAD, SPRY4, RASA4B, ATP9B, TM4SF20, EHBP1, DDN, ERN2, RIMBP2, CNTNAP3B, PKD1L2, TOMM20L, HYAL4, ABHD16A, UNC13B, UNC13C, CNTNAP5, IPCEF1, ARIH2OS, ZDHHC1, ZDHHC4, ZDHHC7,
ZDHHC6, ZDHHC8, PSD3, TMEM151B, TMEM151A, HGS, IER3, CYB561D1, CYB561D2, ATPSCKMT, ANTKMT, PLXDC2, FILIP1L, RAB19, RAB18, CCPG1, RAB1B, FAM241B, TMEM248, CATSPERQ, TMEM244, PGAP4, TMEM240, TMEM243, DCBLD1,
SLC35G6, SLC35G4, SLC35G5, COX20, PCDHB8, PCDHB1, PCDHB7, TMTC4, TMTC3, TMTC1, RGS7BP, NDST3, NDST4, ATG9B, UGT1A8, UGT1A5, UGT1A3, CD163L1, TSGA10, SPATA31J1, C1orf115, CRBN, SPATA31F1, AIG1, C3orf52,
TMEM176A, TMEM176B, LYPD6B, SLC16A14, SLC16A13, SLC16A12, VEZT, HAVCR2, PLIN4, SMAP1, TMEM120B, TMEM120A, KREMEN2, MLXIP, CD200R1L, TANGO6, SPATA31A3, SPATA31A5, SPATA31A6, ADAM32, SEZ6, N4BP3, LRRTM4, LRRTM1, LRRTM3,
LRRTM2, SLC46A3, EXOG, CLU, COBL, PNPT1, COQ8B, ADCK5, ADCK2, IZUMO3, SNORD118, LHFPL6, RAB9A, RAB9B, PI16, COQ10B, COQ10A, C14orf132, MPEG1, SIGLECL1, TRA, SLC26A5, POM121C, LRRC8E, LRRC8B,
TOR4A, CLTRN, TMEM26, TMEM25, SCG3, GPR162, MS4A4E, SCGN, VTA1, FAM180B, ARHGEF4, NETO1, DOP1B, FGD5, FGD2, NPAP1, MEGF9, SLC60A2, RNF215, RNF217, MED28, DNAJC5B, TOM1L1, DNAJC5G, STAM2,
SLC7A5P2, CLEC12A, APOOL, AGTRAP, TNFRSF13C, MYO7B, SEC23IP, RASL10A, RASL10B, PDE6C, PDE6D, RELL2, RFT1, ARAP3, NFE2L1, STK17B, TMEM225, MIMS1, MIMS2, ARV1, GGNBP1, GOLGA1, ENPP5, FA2H, UPK3B,
UPK3A, CAMKV, FAM187B, TMEM212, MCF2L, GJA9, TMEM14C, TMEM14B, TMEM14A, TMEM147, TMEM145, TMEM144, TMEM141, FER1L6, FER1L4, FER1L5, CADPS, TARP, LRFN5, CISD1, NEMP1, PIGZ, ATG2B, PLPPR5, PLPPR1,
NRN1, RNF152, RNF150, MTCL3, TAOK2, SLC22A15, SLC22A10, SCARA3, ANOS1, USH1G, TANC1, RAET1L, LINC00596, IMMP1L, FRMD5, FRMD6, FRMD3, VPS4A, DIPK1A, GASK1B, ERAS, ATP9A, ABTB3, H2BW1, PVRIG,
RGS9BP, ZDHHC15, ZDHHC14, ZDHHC16, ZDHHC11, ZDHHC12, ZDHHC19, ZDHHC18, FRAS1, CYBC1, MOSPD3, ATP13A5, ATP13A4, PCDHGA10, IZUMO2, TMEM229A, TMEM229B, CD300LG, CD300LD, GPR161, IFI27L1, IFI27L2, TM6SF1, TM6SF2, FEZ1,
RAB4B, RAB44, RAB42, RAB43, RALGPS2, RALGPS1, CAPN10, SLC35D3, SYNJ2, PCDHA9, LRFN3, LRFN2, LRFN1, LRFN4, ASPHD1, PTGFRN, TMEM9B, TMEM98, KRT10-AS1, TMEM92, TMEM91, TMEM95, POMP, POMK, WSCD1,
WSCD2, SVEP1, PTPRQ, GAPVD1, TMIE, CRAT, GK3, STAM, CLDN2, CLDN6, SNX22, SNX20, SNX21, SNX24, SNX25, PANX3, TEX101, BIK, CRLF2, NXPE2, TELO2, ERVFRD-1, SLC25A18, CHODL, POLR2J3,
LRP1B, LRP11, BBS5, AGK, NIPA2, NIPA1, PIK3CA, JAGN1, VPS35L, FAR2, MFSD2B, GAS2, UGT2A3, WASHC2A, C11orf24, CBLN1, RPS6KC1, SLC22A25, PTP4A3, GRB7, FAM234A, ITFG1, TMEM234, TMEM236, TMEM230,
TMEM233, TMEM232, WASHC1, TVP23C, TVP23B, TVP23A, TMCO1, TMCO2, TMCO4, TMCO6, MIB1, LRIT3, GOLGA7B, FAABTP, ACP4, UGT2B28, MTMR2, NEMP2, SNAP47, STXBP5, TMEM200A, CCZ1, C1orf162, CCDC91, PHKA1,
PHKA2, FAM162A, FAM162B, FAM171A2, FAM171A1, CFC1B, FAM174A, GPR180, INAFM1, PLEKHA4, UBXN4, AWAT1, LCTL, LMF1, HACD1, MRS2, SLC45A3, SLC45A2, DMXL2, GREB1, TMEM268, TMEM9, SLAMF6, FKRP, SPATA31D1,
PLCB1, PRRT4, PRRT1, PRRT3, PRRT2, COG1, COG7, COG6, COG4, LZTS1, TLCD3B, TMEM183A, KCNT1, CREB3L3, CREB3L1, CREB3L4, PLPP6, CNMD, TIMM13, WDPCP, RNF24, RNF26, TMEM41A, TMEM41B, RASAL1,
RASAL2, SLC12A8, LEPROTL1, GABARAPL1, GABARAPL3, PRR7, DVL1, GJD4, CDK5R2, NUP58, TMEM179, CLSTN1, APOLD1, NYNRIN, FXYD6P3, CLDN22, CYP4V2, CLDN24, MS4A13, GOLPH3, GLIPR1L2, IDE, CPAMD8, PIK3CB, TLCD4,
SH2B1, TSPO2, RGS22, CLEC17A, CYYR1, RNF103, SELENON, PTCHD3, TMEM178A, ALG10B, C6, C5, ADIG, SPAG4, VSIG10, PPP1R16A, CDC50CP, MINAR1, TARM1, PCDH11Y, ARHGAP15, ARHGAP10, FMR1NB, TIMD4, ARMC10,
MIGA1, MIGA2, DYNLT2, PACSIN3, GPR137, LRRC70, PNPLA7, RNF144A, THSD7B, THSD7A, WBP1L, GPR87, GDF5, NPIPB3, TMEM119, DPY19L3, STIMATE, TMEM114, TMEM115, TMEM116, TMEM117, SLC35A4, SLC35A5, MMD2, PMP22,
SPA17, SLC18B1, PCDHGC4, PRG1, TIMM23B, DLK2, SMCP, LTB, ANKRD13D, UGT2A1, LRRN4CL, CNTN3, CNTN6, CNTN5, CDC42BPB, CNGA4, XXYLT1, TOR1AIP1, RNF186, RNF180, RNF183, RNF182, CLVS1, MS4A3, SYT12,
SYT10, SYT17, SYT14, SYT15, STRN4, LARGE2, PILRA, TMEM170B, TMEM170A, CLEC6A, PARVG, CCND1, CCND3, ABCA9, FCAMR, BAALC, TEX261, VSIG8, VSIG4, VSIG1, SH3BP4, LMTK1, MFSD1, SLC33A2, SLC60A1,
SLC49A3, UGT2B4, NGEF, GAPT, ARLN, IMPG2, ATP6AP1L, LY6H, CFC1, SPATA25, TSPAN3, SERAC1, RASD1, XKRX, XKR5, XKR4, XKR7, XKR6, XKR3, RAB34, RAB30, DOK3, DOK7, RAB3D, RAB3C,
RAB3B, VSIR, SYNPR, TMEM263, TMEM260, DMAC1, SFT2D3, SFT2D2, SFT2D1, TMEM190, TMEM196, VMA12, SHROOM3, UXS1, SLC48A1, TMEM44, TMEM40, TMEM42, PIRT, SNAPIN, TEDDM1, UGT1A10, MISO1, APRG1, ABCC12,
ABCC13, CHUK, RGMB, RGMA, GRID1, ST7L, KLHDC7A, NOMO3, TBC1D3B, TBC1D3C, TBC1D3F, TBC1D3H, TBC1D30, TMEM126A, TMEM126B, GSG1L, CNIH1, CNIH4, FIMP1, UQCC4, STX1B, STX11, STX18, MOSPD1, DPP6,
SLC71A1, TMIGD1, MALRD1, STMN2, GBGT1, TMEM106C, TMEM106A, SLC9D1, SPEM1, PLEKHA3, CADM4, CNNM1, CNNM4, PIP5K1B, SYNGAP1, RIPK4, GK2, WDR83OS, CD300LF, FAXDC2, GRAMD2A, GRAMD4, POMGNT1, POMGNT2, CLDN10,
DPY19L2, DPY19L4, FKBP4, FKBP6, FKBP7, FKBP2, FKBP3, FKBP9, FKBPL, GPX8, PARVA, GRAMD1C, GRAMD1A, ST6GALNAC3, ST6GALNAC1, CACHD1, YIPF1, YIPF2, YIPF7, YIPF6, FMO6P, BLCAP, LINGO4, LINGO3, LINGO2,
GBP3, GBP7, OTOA, OTOG, ELFN2, MEGF11, ERVW-1, SLC7A14, SLC7A13, ART5, CADPS2, CFI, OGFR, PDK4, GGA3, GGA2, IFT88, SORBS2, PLA2G5, LRRN4, CDC37, MCCC1, PC, CATSPERE, NKIRAS2,
NKIRAS1, CISH, MESD, B9D2, CTSS, CTSV, VAV3, VAV2, VWF, AGAP3, RFNG, SCO1, PIP, RASL11B, RASL11A, EPHA7, EPHA6, PLCL1, TRAPPC3, FAHD1, SPRED2, SPRED3, GTF2A1L, COL6A2, MRPL17,
SNCG, SIAH1, ANKS4B, CEP112, CAPZA3, CAPZA2, SSC5D, KISS1, OCIAD2, FOS, SEC14L3, SEC14L2, SEC14L5, SEC14L4, IL13, EFHD1, SOD2, DAB1, USF3, CNTLN, IRGC, ATP6V1E2, HSD17B8, ZNF219, SARM1,
B9D1, TMED8, PLGRKT, CD5L, SDF2L1, SLC6A17, HMGCS2, TAC1, RIMS4, AMOTL1, AMOTL2, DNAJC11, CDHR1, NOX3, CNKSR3, S100A10, MAMDC2, TCTN1, OTC, TNR, CTNNA2, EPB41L4B, EPB41L4A, SYNM, SYNC,
STON2, IGFBP2, TM2D1, OGFRL1, CUX1, CUX2, FNDC1, PALMD, BDH1, STAT6, KRT8, SPTBN2, APBA1, APBA2, LGALS3BP, JMJD6, DES, CASS4, KRT19, ACAA2, PLA2G4F, HSPB1, TSPAN32, IL12B, DHRS7C,
SYCN, ABHD6, TWF1, AK2, AK1, SUN1, RASL12, CACFD1, TYK2, TST, ARMCX3, HHIPL1, AKR1A1, RERGL, VWC2, EPN2, PORCN, REEP2, NIPSNAP1, MFNG, CIB2, TJAP1, FOXO3, ELOA3BP, IFNG,
CAPZB, TOMM6, TGM2, INPP5E, INPP5J, NXF1, SCLT1, CPOX, SHISA6, GNB5, RP9, NUP62CL, EFEMP2, POLG, ATP5F1EP2, IL17A, VWC2L, LOXL2, LOXL3, LOXL4, MKS1, TFCP2L1, IQSEC3, ACADS, SEC16A,
SEC16B, ACADL, CSNK2B, MAF1, DHRS1, HRC, EN1, EN2, PRSS27, ST8SIA5, WAS, FGF8, FGF6, NUMA1, VEGFA, VEGFC, VEGFB, TSPEAR, NET1, STAP2, TENM4, NCK2, ITIH4, MPP4, ACY3,
REM1, ASS1, CPLX3, NPTX1, MYO1D, GRPEL2, REPIN1, DBN1, ACAT1, FN1, PTK2, PRKAA1, ATG16L1, PEX26, NAPB, LMLN, GNPTG, STC1, DTNA, ASPSCR1, BCHE, PAM16, CA11, TJP3, PERP,
HPGD, SDF2, DRP2, KATNA1, CXCL9, LFNG, BIRC3, ELOA2, H2BC1, ARSA, WASF1, SIRT3, PAPPA2, TNFSF13, OLFM3, OLFM2, OLFM1, APEX2, GFAP, ARHGAP33, ZNF106, MTTP, AADACL2, FREM3, FREM1,
TIAM2, CABS1, FDXR, AZGP1, SYNJ2BP, CCNB2, CCNB1, LAMC2, CASP2, RUNDC3A, SOX10, ZDHHC2, TP53RK, SCO2, PRSS42P, SYDE1, HMGCL, GCDH, PRICKLE2, PCYOX1, EGFL6, CCN5, IDH2, TRH, NETO2,
PGBD1, MAPRE1, MPST, NR3C1, DNM1, CRYAB, LDHD, PLEKHG5, AIP, TMPRSS11A, TMPRSS11B, TMPRSS11F, RTKN2, SRR, PLPPR4, ELOA3P, PCLO, PMPCB, ANGPT2, HAAO, ARHGDIG, ARHGDIA, USH1C, SSC4D, CPNE6,
RS1, STAR, VEGFD, ZBTB16, FOSL1, VIM, ARF5, COL6A3, CUL5, ARHGAP1, CXCL12, UACA, NPNT, MTMR7, FARP2, STXBP6, ENY2, SLC19A4P, RERG, IL4, ECI1, RPH3AL, MYH10, PGF, SH3TC2,
COP1, SEMA3A, SEMA3C, SEMA3B, SEMA3E, SEMA3D, SEMA3G, SEMA3F, S100G, GSR, GLI2, SASH1, NLN, ELOA, AP3B2, ABHD12, ARPC2, TRIP11, FRK, LGSN, STON1, STON1-GTF2A1L, CDKL5, IQGAP3, CST3,
SYT13, SYT11, ATP6V1G2, HADH, LAMA2, DECR2, TMPRSS9, STX19, DPP8, DPP9, STK39, STMN1, CXCL10, ZG16, GM2A, PANK1, GPX4, ARVCF, YAP1, ST6GALNAC5, BGN, SUCLG1, TMOD1, CD2AP, CPS1,
CSTA, KAZN, EVPL, IVL, CNFN, SPRR1A, SPRR1B, LCE1D, LORICRIN, CDSN, SPRR2G, SPRR2F, SPRR2A, SPRR2B, RPTN, CST6, SPRR2E, SPRR2D, HRNR
